microRNA set: FUCA1
Species: Homo sapiens
Database: miEAA, miRTarBase mature

microRNAs (5):
hsa-miR-30a-5p, hsa-miR-30b-5p, hsa-miR-30c-5p, hsa-miR-30d-5p, hsa-miR-30e-5p
